Organism: Homo sapiens
Source: Rat Genome Database disease ontology annotations
Evidence codes: EXP inferred from experiment; IAGP association of genotype and phenotype; IEP expression pattern; ISO sequence orthology; ISS sequence or structural similarity

Genes annotated directly (27):
- ACE (angiotensin I converting enzyme): ISO PMID:20229187; ISO PMID:20798958
- AKT1 (AKT serine/threonine kinase 1): ISO PMID:24498161
- AQP1 (aquaporin 1 (Colton blood group)): EXP from CTD PMID:18988797; ISO PMID:18988797
- C3 (complement C3): IEP PMID:17960140; ISO PMID:17960140
- CD14 (CD14 molecule): IEP PMID:20555320 | severity, ISO PMID:20555320
- CDC25A (cell division cycle 25A): IEP PMID:22155366; ISO PMID:22155366 | treatment, ISO PMID:22155366
- CFTR (CF transmembrane conductance regulator): EXP from CTD PMID:18988797; ISO PMID:18988797
- CYP4A22 (cytochrome P450 family 4 subfamily A member 22): ISO PMID:19129252
- CYS1 (cystin 1): IAGP from ClinVar PMID:25741868; ISO PMID:11854326; ISS from MouseDO
- DYNC2H1 (dynein cytoplasmic 2 heavy chain 1): IAGP from ClinVar PMID:16199547
- DZIP1L (DAZ interacting zinc finger protein 1 like): EXP from CTD PMID:28530676; ISS from MouseDO
- EGFR (epidermal growth factor receptor): EXP from CTD PMID:9486961
- ELN (elastin): ISO PMID:21478483
- GPBAR1 (G protein-coupled bile acid receptor 1): IEP PMID:28543567
- IFT88 (intraflagellar transport 88): EXP from CTD PMID:8191288; ISS from MouseDO
- LOC126859690: IAGP from ClinVar PMID:19914852; IAGP from ClinVar PMID:28492532
- MTOR (mechanistic target of rapamycin kinase): ISO PMID:24498161
- MYC (MYC proto-oncogene, bHLH transcription factor): ISO PMID:3479800
- NPHP3 (nephrocystin 3): EXP from CTD PMID:12089381
- PANX1 (pannexin 1): ISO PMID:31630543
- PIK3CA (phosphatidylinositol-4,5-bisphosphate 3-kinase catalytic subunit alpha): ISO PMID:24498161
- PKD1 (polycystin 1, transient receptor potential channel interacting): IAGP from ClinVar PMID:10854095; IAGP from ClinVar PMID:11967008; IAGP from ClinVar PMID:17574468; 6 more
- PKD2 (polycystin 2, transient receptor potential cation channel): IAGP from ClinVar PMID:25741868
- PKHD1 (PKHD1 ciliary IPT domain containing fibrocystin/polyductin): EXP from CTD PMID:16133180; IAGP from ClinVar; IAGP from ClinVar PMID:1189128; 52 more | severity, IAGP PMID:12874454 | susceptibility, IAGP PMID:11919560; ISO PMID:11919560
- SLC4A2 (solute carrier family 4 member 2): EXP from CTD PMID:18988797; ISO PMID:18988797
- SRC (SRC proto-oncogene, non-receptor tyrosine kinase): EXP from CTD PMID:18385429
- TMEM67 (transmembrane protein 67): ISO PMID:11095650; ISO PMID:15052665; ISO PMID:30705305

Genes annotated directly: ISS from MouseDO (6):
- NEK8 (NIMA related kinase 8)
- NEK1 (NIMA related kinase 1)
- BICC1 (BicC family RNA binding protein 1)
- TSC1 (TSC complex subunit 1)
- SCLT1 (sodium channel and clathrin linker 1)
- ARL3 (ARF like GTPase 3)

Further genes annotated to more specific terms (3):
SHOC2, ALG9, POT1

Disease: autosomal recessive polycystic kidney disease
A polycystic kidney disease characterized by the presence of multiple cysts located in the kidney resulting from ciliopathy that disrupts the function of primary cilium, inherited in an autosomal recessive fashion.
Identifier: DOID:0110861
Synonyms: AR-PKD; ARPKD; autosomal recessive polycystic kidney; polycystic kidney disease, infantile, type I
Parent terms: is a autosomal recessive disease; is a polycystic kidney disease
Child terms with annotated genes: polycystic kidney disease 4 (5); polycystic kidney disease 5 (1); Gillessen-Kaesbach-Nishimura Dysplasia (1)
